# positive regulation of neurotransmitter secretion

Organism: Drosophila melanogaster
Source: Gene Ontology annotations
Aspect: biological process
Evidence codes: IMP mutant phenotype

Any process that activates or increases the frequency, rate or extent of the regulated release of a neurotransmitter.

Genes annotated directly (2):
- Fife (fife): involved in, IMP PMID:23197698
- SH3PX1 (SH3 and PX domain containing 1): involved in, IMP PMID:26567222

Further genes annotated to more specific terms (4):
- Rab3GAP1 (RAB3 GTPase activating protein subunit 1)
- Sol1 (Sol1)
- BicD (Bicaudal D)
- KaiR1D (Kainate-type ionotropic glutamate receptor subunit 1D)

Identifier: GO:0001956
Synonyms: up regulation of neurotransmitter secretion; up-regulation of neurotransmitter secretion; upregulation of neurotransmitter secretion
Parent terms: is a regulation of neurotransmitter secretion; is a positive regulation of synaptic transmission; is a positive regulation of neurotransmitter transport; is a positive regulation of secretion by cell
Regulates: positively regulates neurotransmitter secretion
Child terms with annotated genes: positive regulation of glutamate secretion, neurotransmission (3); positive regulation of synaptic vesicle exocytosis (1)
